Organism: Homo sapiens
Source: DGIdb

Targets (8):
- CYP3A4 (cytochrome P450 family 3 subfamily A member 4): DTC
- MAPK1 (mitogen-activated protein kinase 1): DTC
- MAPK3 (mitogen-activated protein kinase 3): DTC
- JAK2 (Janus kinase 2): DTC
- CYP2C9 (cytochrome P450 family 2 subfamily C member 9): DTC
- CYP1A2 (cytochrome P450 family 1 subfamily A member 2): DTC
- EGFR (epidermal growth factor receptor): DTC
- CYP2C19 (cytochrome P450 family 2 subfamily C member 19): DTC

Compound: PD-153035
